Gene list: Adipose-L2-hPeri
Species: Homo sapiens
Database: Enrichr library Azimuth 2023
Set type: marker genes of a cell type
Resource: https://azimuth.hubmapconsortium.org/

Genes (9):
DLC1, EBF2, ENPEP, KCNAB1, MYO1B, POSTN, RGS5, RGS6, THSD7B
